Organism: Xenopus laevis
Source: Alliance of Genome Resources disease annotations
Evidence codes: IEA electronic annotation

Associated genes (2):
- pmp2.L (peripheral myelin protein 2 L homeolog): implicated via orthology, IEA based on PMP2 (Hsa)
- pmp2.S (peripheral myelin protein 2 S homeolog): implicated via orthology, IEA based on PMP2 (Hsa)

Disease: Charcot-Marie-Tooth disease type 1G
A Charcot-Marie-Tooth disease type 1 characterized by distal muscle weakness and atrophy with onset in the first or second decade of life that has material basis in heterozygous mutation in the PMP2 gene on chromosome 8q21.13.
Identifier: DOID:0111560
Synonyms: Charcot-Marie-Tooth disease, demyelinating, type 1G; Charcot-Marie-Tooth Disease Type IG; CMT1G; PMP2-related Charcot-Marie-Tooth disease type 1; PMP2-related Charcot-Marie-Tooth neuropathy type 1; PMP2-related CMT1
Parent terms: is a Charcot-Marie-Tooth disease type 1; is a autosomal dominant disease
